# glucose transporter type 2

Organism: Homo sapiens
Source: Harmonizome dataset GAD Gene-Disease Associations
Set type: disease
Association: gene-disease associations curated from genetic association studies
Measurement: genetic association by data aggregation from genome-wide association and other genetic association studies

disease cluster belonging to disease group metabolic (Genetic Association Database)

Genes (8):
ADCY5, FADS1, G6PC2, GCKR, GLIS3, IGF1, MTNR1B, SLC2A2
